GOBP_VENTRAL_SPINAL_CORD_DEVELOPMENT
Homo sapiens, MSigDB 2026.2.Hs, GO biological process

ventral spinal cord development

Exact source: GO:0021517

Members (18):
- FOXN4 (forkhead box N4)
- LMO4 (LIM domain only 4)
- TBX20 (T-box transcription factor 20)
- VSTM5 (V-set and transmembrane domain containing 5)
- DLL4 (delta like canonical Notch ligand 4)
- ZC4H2 (zinc finger C4H2-type containing)
- ISL1 (ISL LIM homeobox 1)
- GLI2 (GLI family zinc finger 2)
- SERTM2 (serine rich and transmembrane domain containing 2)
- ASCL1 (achaete-scute family bHLH transcription factor 1)
- MDGA2 (MAM domain containing glycosylphosphatidylinositol anchor 2)
- LHX1 (LIM homeobox 1)
- MNX1 (motor neuron and pancreas homeobox 1)
- RELN (reelin)
- PAX6 (paired box 6)
- DCTN1 (dynactin subunit 1)
- LRP8 (LDL receptor related protein 8)
- DAB1 (DAB adaptor protein 1)
